# chromosome, centromeric region

Organism: Homo sapiens
Source: Enrichr library Jensen COMPARTMENTS
Set type: proteins located in a subcellular compartment
Resource: http://compartments.jensenlab.org/

Genes (183):
AHCTF1, ANAPC16, APC, ATRX, AURKA, AURKB, AURKC, BAZ1B, BIRC5, BOD1, BOD1L2, BUB1, BUB1B, BUB3, CBX1, CBX3, CBX5, CCNB1, CDCA5, CDCA8, CEBPB, CENPA, CENPB, CENPC, CENPE,
CENPF, CENPH, CENPI, CENPK, CENPL, CENPM, CENPN, CENPO, CENPP, CENPQ, CENPS, CENPT, CENPU, CENPV, CENPW, CFDP1, CHAMP1, CKAP5, CLASP1, CLASP2, CLIP1, CSNK1A1, CTCF, DAXX, DCTN1,
DCTN2, DCTN3, DCTN5, DCTN6, DNMT1, DNMT3A, DSCC1, DSN1, DYNC1I1, DYNC1LI1, DYNLL1, DYNLT3, ECD, ERCC6L, ESCO2, FBXO28, FMR1, GPATCH11, HELLS, HJURP, IKZF1, INCENP, ITGB3BP, KANSL1, KAT2B,
KAT8, KDM4A, KDM4D, KIF18A, KIF22, KIF2B, KIF2C, KMT5B, KMT5C, KNL1, KNSTRN, KNTC1, LRWD1, MACROH2A1, MAD1L1, MAD2L1, MEAF6, MIS12, MIS18A, MIS18BP1, MKI67, MTBP, NCAPD2, NCAPD3, NDC80,
NDE1, NDEL1, NEK2, NGDN, NOAZFP, NSL1, NUDCD2, NUF2, NUP107, NUP133, NUP37, NUP43, NUP85, OIP5, ORC2, PAFAH1B1, PDS5A, PDS5B, PHF2, PHF6, PINX1, PKHD1, PLK1, PMF1, PPP1CC,
PPP1R12A, PPP2CA, PPP2CB, PPP2R1A, PPP2R5A, PPP2R5C, PSEN1, PSEN2, RAD21, RANGAP1, RASSF2, RCC2, REC8, SEH1L, SEPTIN2, SEPTIN6, SEPTIN7, SGO1, SGO2, SIN3A, SKA1, SKA2, SKA3, SMC1A, SMC1B,
SMC3, SPAG5, SPC24, SPC25, SPDL1, SPOUT1, SS18L1, STAG1, STAG2, STAG3, STRA13, SUGT1, SUMO3, SUV39H1, SUV39H2, SYCP1, SYCP3, TEX14, TNKS, TP53BP1, TPR, TRAPPC12, TTK, UVRAG, WAPL,
WDR43, WDR81, XPO1, ZNF207, ZNF276, ZW10, ZWILCH, ZWINT
